Set: Patau syndrome
Species: Homo sapiens
Database: Enrichr library Jensen DISEASES
Set type: genes associated with a disease
Resource: http://diseases.jensenlab.org/

Genes (14):
PSMB11, AFP, UROD, OFD1, ASMTL, AGO2, NODAL, LGALS13, FPR1, SIX3, TMEM67, PTER, ZIC2, BEST4
